Organism: Bos taurus
Source: Gene Ontology annotations
Aspect: molecular function
Evidence codes: IBA biological aspect of ancestor; IEA electronic annotation; ISS sequence or structural similarity

Genes annotated directly (5):
- ST8SIA1: enables, IEA; IBA; ISS
- ST8SIA2: enables, IEA
- ST8SIA4: enables, IEA; ISS; IBA
- ST8SIA3: enables, IBA; IEA
- ST8SIA5: enables, IBA

GO term: alpha-N-acetylneuraminate alpha-2,8-sialyltransferase activity
Catalysis of the reaction: CMP-N-acetylneuraminate + alpha-N-acetylneuraminyl-(2->3)-beta-D-galactosyl-R = CMP + alpha-N-acetylneuraminyl-(2->8)-alpha-N-acetylneuraminyl-(2->3)-beta-D-galactosyl-R.
Identifier: GO:0003828
Synonyms: alpha-N-acetylneuraminide alpha-2,8-sialyltransferase activity
Parent terms: is a sialyltransferase activity
